Organism: Homo sapiens
Source: ChEA3 tissue library, innate immunity
Content: genes co-expressed with the factor in samples of this tissue

Co-expressed genes (300):
EVA1A, SOD3, SSTR1, PARVA, BNC1, TBX3, CREB3L1, VEGFC, HAND2, CCN1, KDELR3, LURAP1L, MXRA8, FOXL1, CD248, FOXC2, PDGFRA, HMGA2, FOXD1, DLC1, FST, GNG11, NT5E, PDGFRB, CAVIN1,
EFEMP2, PCOLCE, FRMD6, TFPI2, FGF5, FBN2, CTHRC1, THY1, GPX8, HSPB8, LAYN, PAMR1, SVEP1, TBX15, F2RL2, TEK, ITGA2, HSPB6, PRRX1, DDR2, IL33, COL16A1, TAGLN, FMOD, NID2,
PXDN, CPZ, TWIST2, AJUBA, PAPPA, BARX1, PTGFR, DCN, C1R, ISLR, CLMP, LHX8, SYDE1, CYS1, PERP, AC004231.7, CCKAR, HSPB2, DPT, PSG1, PCSK9, CYP39A1, RECK, ASPN, EHD2,
PAX9, HOXD10, CPXM2, MYOCD, HSPG2, F10, OR10A6, PEAR1, XG, RAB11FIP5, VASN, LCE2A, NLRP10, CCL11, BDKRB1, FOXF2, HAPLN1, COL15A1, PODN, SERPINE2, ADAMTS12, SERPINH1, NNMT, PSG9, HOXB9,
TMEM200A, IGFBP3, ADGRL4, NPPB, ITGA1, HOXC8, BMPER, HSPB2-C11orf52, JCAD, MFGE8, FAP, CCDC80, ABI3BP, FBLN1, COL6A6, PITX2, NRK, GATA4, SH2D5, KRT8, LUM, GPR176, GPC3, SH2D4A, BGN,
TSPAN8, KRT18, OMD, MFAP4, FBN1, DSC3, PCDHGA12, SCARF2, PSG10P, ADAMTS19, SERPINE1, LRRN4, KISS1, JPH2, ARSI, LOX, MYLK, FBLIM1, GPR87, TGFB1I1, PSG5, LOXL1, OR10Y1P, MYL9, CXCL12,
IL11, SHC1, GDF2, COL6A1, TYRP1, PHLDB2, KRT7, HRCT1, TGFBR3, CHSY3, SLC22A3, NKX2-5, RAB27B, SLIT3, ARSJ, C1S, KRT19, MGARP, ADAM33, GREM1, CCND1, RASGRF2, ITGA8, MAGEA2, TPBG,
CDH11, TDO2, IL13RA2, FAM114A1, HS3ST3A1, RGS16, GAS1, F2R, HSPB3, ARHGAP23, MAGEA2B, CCN4, ACTA2, SRPX2, CMKLR2, GALNT5, LAMB1, SPATA31F3, ANGPTL2, TWIST1, LRRN4CL, THSD1, PCDHGA11, TRABD2B, MFAP2,
MYCT1, SUGCT, AADAC, HAND1, PTPRK, MME, FKBP10, RSPO3, OSMR, CST1, TRAM2, MMP8, TBX18, HOXD9, KANK2, FGF2, GATA6, THSD4, GLT8D2, NRG1, SGCD, GLIS1, PRELP, PRKG1, BMP4,
SLC39A14, LRIG3, NKX6-1, GDF6, NTN4, SH3D19, RRAS2, MSRB3, OR7E12P, COLEC10, CCN2, LMO7, SLCO2A1, PSG8, SLC1A1, FGF7, NPNT, GPC6, SLC25A24P2, NTF3, MYRF, SP9, COL18A1, TTC29, DKK1,
ADAMTS1, PCDH20, PRSS23, LAMC1, NGF, WWC2, INSRR, LPAR4, TMTC1, P3H3, CPA4, KDR, ITGBL1, PRRX2, IGF2, MMP2, S100A16, GKN1, SRPX, SOX17, FDCSP, AMOTL2, SLC66A1LP, PAGE5, FOXL2,
CNN1, RAI14, HOXD13, IL6ST, KRTAP2-3, PSG7, BMP2, CAV1, TEAD3, RAB3B, LAMC2, ACTC1, PDE5A, RGS5, ADGRG6, TMEM98, KRTAP1-5, PCDHGA4, MXRA5, ANXA10, APCDD1L, ITGB1, TPM1, NBPF4, SPATA31F2P

Transcription factor: TBX2 (T-box transcription factor 2)
